# Pancreatic Progenitor Cells

Organism: Homo sapiens
Source: Enrichr library PanglaoDB Augmented 2021
Set type: marker genes of a cell type
Resource: https://panglaodb.se/

Genes (114):
- JPH1 (junctophilin 1)
- CACNG4 (calcium voltage-gated channel auxiliary subunit gamma 4)
- DAB2IP (DAB2 interacting protein)
- LYPD6 (LY6/PLAUR domain containing 6)
- CADPS2 (calcium dependent secretion activator 2)
- DDAH1 (dimethylarginine dimethylaminohydrolase 1)
- CKMT1B (creatine kinase, mitochondrial 1B)
- MYO6 (myosin VI)
- VWA1 (von Willebrand factor A domain containing 1)
- ID4 (inhibitor of DNA binding 4)
- PDX1 (pancreatic and duodenal homeobox 1)
- EFNA2 (ephrin A2)
- ARHGEF16 (Rho guanine nucleotide exchange factor 16)
- ABCC8 (ATP binding cassette subfamily C member 8)
- MFNG (MFNG O-fucosylpeptide 3-beta-N-acetylglucosaminyltransferase)
- PTPRF (protein tyrosine phosphatase receptor type F)
- HCN4 (hyperpolarization activated cyclic nucleotide gated potassium channel 4)
- MAPK4 (mitogen-activated protein kinase 4)
- SOWAHA (sosondowah ankyrin repeat domain family member A)
- MAL2 (mal, T cell differentiation protein 2)
- RTKN (rhotekin)
- SLC44A3 (solute carrier family 44 member 3)
- NKD2 (NKD inhibitor of Wnt signaling pathway 2)
- HS6ST2 (heparan sulfate 6-O-sulfotransferase 2)
- DUSP15 (dual specificity phosphatase 15)
- ATP1B1 (ATPase Na+/K+ transporting subunit beta 1)
- TOX3 (TOX high mobility group box family member 3)
- CDX2 (caudal type homeobox 2)
- COBL (cordon-bleu WH2 repeat protein)
- RPL23A (ribosomal protein L23a)
- CKB (creatine kinase B)
- PLXNB1 (plexin B1)
- CAMSAP3 (calmodulin regulated spectrin associated protein family member 3)
- SHROOM3 (shroom family member 3)
- MARK1 (microtubule affinity regulating kinase 1)
- TMEM54 (transmembrane protein 54)
- WNK2 (WNK lysine deficient protein kinase 2)
- CD276 (CD276 molecule)
- USH1C (USH1 protein network component harmonin)
- LRP4 (LDL receptor related protein 4)
- HES1 (hes family bHLH transcription factor 1)
- FAM222A (family with sequence similarity 222 member A)
- BMP7 (bone morphogenetic protein 7)
- NR2F1 (nuclear receptor subfamily 2 group F member 1)
- IGSF3 (immunoglobulin superfamily member 3)
- ARX (aristaless related homeobox)
- NPNT (nephronectin)
- NKX6-1 (NK6 homeobox 1)
- ASS1 (argininosuccinate synthase 1)
- CTNNB1 (catenin beta 1)
- WWC1 (WW and C2 domain containing 1)
- C2orf72 (chromosome 2 open reading frame 72)
- CXXC4 (CXXC finger protein 4)
- CPE (carboxypeptidase E)
- MMP15 (matrix metallopeptidase 15)
- ENAH (ENAH actin regulator)
- HNF4G (hepatocyte nuclear factor 4 gamma)
- ARFGEF3 (ARFGEF family member 3)
- C1orf226 (chromosome 1 open reading frame 226)
- LINGO1 (leucine rich repeat and Ig domain containing 1)
- SEZ6L2 (seizure related 6 homolog like 2)
- EPAS1 (endothelial PAS domain protein 1)
- MSI1 (musashi RNA binding protein 1)
- NKAIN1 (sodium/potassium transporting ATPase interacting 1)
- SLC7A2 (solute carrier family 7 member 2)
- EPB41L4B (erythrocyte membrane protein band 4.1 like 4B)
- INSM1 (INSM transcriptional repressor 1)
- PRIMA1 (proline rich membrane anchor 1)
- KIF12 (kinesin family member 12)
- PRPH (peripherin)
- PHF21B (PHD finger protein 21B)
- CXCR4 (C-X-C motif chemokine receptor 4)
- ONECUT2 (one cut homeobox 2)
- ONECUT1 (one cut homeobox 1)
- CNTFR (ciliary neurotrophic factor receptor)
- NEUROG3 (neurogenin 3)
- EFNB2 (ephrin B2)
- YAP1 (Yes1 associated transcriptional regulator)
- TEAD1 (TEA domain transcription factor 1)
- EPB41L1 (erythrocyte membrane protein band 4.1 like 1)
- MNX1 (motor neuron and pancreas homeobox 1)
- INPP5J (inositol polyphosphate-5-phosphatase J)
- KIF1A (kinesin family member 1A)
- PCLO (piccolo presynaptic cytomatrix protein)
- ISL1 (ISL LIM homeobox 1)
- CXADR (CXADR cell adhesion molecule)
- FGFR3 (fibroblast growth factor receptor 3)
- CKMT1A (creatine kinase, mitochondrial 1A)
- KIAA1217 (KIAA1217)
- RFX6 (regulatory factor X6)
- RGS16 (regulator of G protein signaling 16)
- MAGI1 (membrane associated guanylate kinase, WW and PDZ domain containing 1)
- ECEL1 (endothelin converting enzyme like 1)
- LRIG3 (leucine rich repeats and immunoglobulin like domains 3)
- TUBB2B (tubulin beta 2B class IIb)
- C2CD4C (C2 calcium dependent domain containing 4C)
- C1QL1 (complement C1q like 1)
- PRR36 (proline rich 36)
- LRRC10B (leucine rich repeat containing 10B)
- NKX2-2 (NK2 homeobox 2)
- CGN (cingulin)
- TSPAN12 (tetraspanin 12)
- NR2F2 (nuclear receptor subfamily 2 group F member 2)
- PTF1A (pancreas associated transcription factor 1a)
- NRARP (NOTCH regulated ankyrin repeat protein)
- SHC2 (SHC adaptor protein 2)
- BCAR1 (BCAR1 scaffold protein, Cas family member)
- MYH14 (myosin heavy chain 14)
- EFNB3 (ephrin B3)
- SOX9 (SRY-box transcription factor 9)
- SYT7 (synaptotagmin 7)
- AIF1L (allograft inflammatory factor 1 like)
- PCGF2 (polycomb group ring finger 2)
- FLRT3 (fibronectin leucine rich transmembrane protein 3)
